# 16210374-Table4

Organism: Homo sapiens
Source: Harmonizome dataset GeneSigDB Published Gene Signatures
Set type: PubMedID
Association: gene-PubMedID associations by PubMedID of publication reporting gene signature
Measurement: association by data aggregation

Genes (16):
CKS2 IGFBP1 TRAM1 ADAM9 GRK6 PPIB AHR MYT1 ZMYM2 SCG5 SVIL STAT1 SRSF3 ACTN4 GAS1 ID2

Study: PMID:16210374
Link: http://genesigdb.org/genesigdb/signaturedetail.jsp?signatureId=16210374-Table4
